negative regulation of isotype switching
Rattus norvegicus, Gene Ontology annotations

Any process that stops, prevents, or reduces the frequency, rate or extent of isotype switching.

Identifier: GO:0045829
Synonyms: down regulation of isotype switching; down-regulation of isotype switching; downregulation of isotype switching; negative regulation of class switch recombination; negative regulation of class switching; negative regulation of isotype switch recombination
Parent terms: is a negative regulation of immunoglobulin production; is a negative regulation of immunoglobulin mediated immune response; is a regulation of isotype switching; is a negative regulation of DNA recombination; is a negative regulation of B cell activation; is a negative regulation of developmental process
Regulates: negatively regulates isotype switching
Child terms with annotated genes: negative regulation of isotype switching to IgE isotypes (3)
Aspect: biological process
Evidence codes: IEA electronic annotation; ISO sequence orthology

Genes annotated directly (1):
- Parp3 (poly (ADP-ribose) polymerase family, member 3): involved in, IEA; ISO

Further genes annotated to more specific terms (3):
Bcl6, Foxp3, Ndfip1
